microRNA set: Scarb1
Species: Rattus norvegicus
Database: miEAA, miRTarBase mature

microRNAs (3):
- rno-miR-125a-3p
- rno-miR-125a-5p
- rno-miR-455-5p
